Organism: Xenopus laevis
Source: Alliance of Genome Resources disease annotations
Evidence codes: IEA electronic annotation

Associated genes (2):
- slc24a1.L (solute carrier family 24 member 1 L homeolog): implicated via orthology, IEA based on SLC24A1 (Hsa)
- slc24a1.S (solute carrier family 24 member 1 S homeolog): implicated via orthology, IEA based on SLC24A1 (Hsa)

Disease: congenital stationary night blindness 1D
A congenital stationary night blindness characterized by a Riggs type of electroretinogram (proportionally reduced a- and b-waves) that has material basis in homozygous or compound heterozygous mutation in the SLC24A1 gene on chromosome 15q22.
Identifier: DOID:0110868
Synonyms: congenital stationary night blindness 1D autosomal recessive; congenital stationary night blindness, type 1D; CSNB1D; SLC24A1-RELATED DISORDERS
Parent terms: is a congenital stationary night blindness; is a autosomal recessive disease
